GO term: DNA 5-methylcytosine dioxygenase activity
Species: Sus scrofa
Database: Gene Ontology annotations
Description: Catalysis of the reaction: 5-methylcytosine (5mC) in DNA + 2-oxoglutarate + O2 = 5-hydroxymethylcytosine (5hmC) in DNA + succinate + CO2. This reaction is the first step in the removal of cytosine methylated on position 5 in double-stranded DNA. This activity can iteratively oxidize 5hmC to 5-formylcytosine (5fC) and to 5-carboxylcytosine (5caC).
Identifier: GO:0070579
Parent terms: is a 2-oxoglutarate-dependent dioxygenase activity; is a catalytic activity, acting on DNA
Aspect: molecular function
Evidence codes: IBA biological aspect of ancestor; IEA electronic annotation

Genes annotated directly (3):
- TET3 (tet methylcytosine dioxygenase 3): enables, IEA; IBA
- A0A287B214: enables, IEA
- TET1 (tet methylcytosine dioxygenase 1): enables, IEA; IBA
